procollagen-lysine 5-dioxygenase activity
Gallus gallus, Gene Ontology annotations

Catalysis of the reaction: L-lysyl-[collagen] + 2-oxoglutarate + O2 = (5R)-5-hydroxy-L-lysyl-[collagen] + succinate + CO2.

Identifier: GO:0008475
Parent terms: is a 2-oxoglutarate-dependent dioxygenase activity; is a catalytic activity, acting on a protein
Aspect: molecular function
Evidence codes: IBA biological aspect of ancestor; IEA electronic annotation; ISS sequence or structural similarity

Genes annotated directly (2):
- PLOD1 (procollagen-lysine, 2-oxoglutarate 5-dioxygenase 1): enables, IEA; IBA; ISS
- PLOD2 (procollagen-lysine,2-oxoglutarate 5-dioxygenase 2): enables, IEA; IBA
